GO term: positive regulation of mitotic DNA damage checkpoint
Species: Saccharomyces cerevisiae S288C
Database: Gene Ontology annotations
Description: Any process that activates or increases the frequency, rate or extent of mitotic DNA damage checkpoint.
Identifier: GO:1904291
Synonyms: up regulation of mitotic DNA damage checkpoint; up-regulation of mitotic DNA damage checkpoint; upregulation of mitotic DNA damage checkpoint
Parent terms: is a positive regulation of cell cycle process; is a regulation of mitotic DNA damage checkpoint; is a positive regulation of DNA damage checkpoint
Regulates: positively regulates mitotic DNA damage checkpoint signaling
Aspect: biological process
Evidence codes: IDA direct assay; IMP mutant phenotype

Genes annotated directly (2):
- CDC28 (cyclin-dependent serine/threonine-protein kinase CDC28): involved in, IMP PMID:15496928
- ASA1 (Asa1p): involved in, IDA PMID:28827813
